Organism: Saccharomyces cerevisiae S288C
Source: Saccharomyces Genome Database phenotype annotations

Genes whose perturbation gives this phenotype (3):
- FLO11 (Flo11p): null, classical genetics PMID:19160455
- HSP12 (lipid-binding protein HSP12): null, classical genetics, unable to form air-liquid interfacial biofilm PMID:11816034
- MSS11 (Mss11p): null, classical genetics PMID:22384390

Further genes annotated to more specific terms (1):
ENA1

Phenotype: biofilm formation: absent
The ability to form a layer on solid surfaces with or without other microorganisms.
Child terms with annotated genes: biofilm formation: absent (sodium chloride) (1)
